Organism: Homo sapiens
Source: miEAA, miRBase Seed family mature

microRNAs (1):
hsa-miR-4327

microRNA set: GCUUGCA
